TFAP2A (transcription factor AP-2 alpha) (part 2 of 4)
Homo sapiens, TFLink, small- and large-scale evidence

Targets, continued:
DXO, DYM, DYNC1H1, DYNC1I1, DYNC1I2, DYNC1LI1, DYNC2I1, DYNC2I2, DYNLL1, DYNLL2, DYNLRB1, DYNLRB2, DYNLT1, DYNLT2, DYNLT2B, DYNLT3, DYNLT4, DYNLT5, DYRK1A, DYRK1B, DYRK2, DYRK3, DYRK4, DYSF, DZANK1,
DZIP1, DZIP1L, DZIP3, E2F1, E2F2, E2F3, E2F4, E2F5, E2F7, E2F8, E4F1, EAF2, EAPP, EARS2, EBAG9, EBF1, EBF2, EBF3, EBF4, EBI3, EBNA1BP2, ECD, ECE1, ECE2, ECEL1,
ECH1, ECHDC2, ECHDC3, ECHS1, ECI1, ECI2, ECM1, ECPAS, ECSCR, ECSIT, ECT2, EDA, EDAR, EDARADD, EDC3, EDC4, EDDM3B, EDEM1, EDEM2, EDEM3, EDF1, EDIL3, EDN1, EDN3, EDNRA,
EDNRB, EDRF1, EEA1, EED, EEF1A1, EEF1A2, EEF1AKMT1, EEF1AKMT2, EEF1AKMT3, EEF1AKMT4, EEF1AKMT4-ECE2, EEF1B2, EEF1D, EEF1E1, EEF1G, EEF2, EEF2K, EEF2KMT, EEFSEC, EEIG1, EEIG2, EEPD1, EFCAB10, EFCAB11, EFCAB12,
EFCAB13, EFCAB14, EFCAB5, EFCAB6, EFCAB7, EFEMP2, EFHB, EFHC1, EFHC2, EFHD1, EFHD2, EFL1, EFNA1, EFNA2, EFNA3, EFNA4, EFNA5, EFNB1, EFNB2, EFNB3, EFR3B, EFS, EFTUD2, EGF, EGFL7,
EGFL8, EGFLAM, EGFR, EGLN2, EGLN3, EGR1, EGR2, EGR3, EGR4, EHBP1, EHBP1L1, EHD1, EHD2, EHD3, EHD4, EHF, EHHADH, EHMT1, EHMT2, EID1, EID2B, EIF1, EIF1AD, EIF1B, EIF2A,
EIF2AK1, EIF2AK2, EIF2AK4, EIF2B1, EIF2B2, EIF2B3, EIF2B4, EIF2B5, EIF2D, EIF2S1, EIF2S3, EIF3A, EIF3B, EIF3D, EIF3E, EIF3F, EIF3G, EIF3H, EIF3I, EIF3J, EIF3K, EIF3L, EIF3M, EIF4A1, EIF4A2,
EIF4A3, EIF4B, EIF4E, EIF4E1B, EIF4E2, EIF4E3, EIF4EBP2, EIF4EBP3, EIF4ENIF1, EIF4G1, EIF4G2, EIF4G3, EIF4H, EIF5, EIF5A, EIF5A2, EIF5B, EIF6, EIPR1, ELAC1, ELAC2, ELANE, ELAPOR1, ELAPOR2, ELAVL1,
ELAVL2, ELAVL3, ELAVL4, ELF1, ELF2, ELF3, ELF4, ELF5, ELFN2, ELK1, ELK3, ELK4, ELL, ELL3, ELMO1, ELMO2, ELMO3, ELMOD1, ELMOD2, ELMOD3, ELN, ELOA, ELOB, ELOVL1, ELOVL2,
ELOVL3, ELOVL6, ELOVL7, ELP1, ELP2, ELP3, ELP4, ELP5, EMC1, EMC2, EMC3, EMC4, EMC6, EMC7, EMC8, EMC9, EMCN, EMD, EME1, EME2, EMG1, EMID1, EMILIN1, EMILIN2, EMILIN3,
EML1, EML2, EML3, EML4, EML5, EML6, EMP1, EMP2, EMP3, EMX1, EMX2, EN1, EN2, ENAH, ENC1, ENDOG, ENDOU, ENDOV, ENG, ENGASE, ENHO, ENKD1, ENKUR, ENO1, ENO2,
ENO3, ENO4, ENOPH1, ENOSF1, ENOX2, ENPEP, ENPP2, ENPP3, ENPP4, ENPP5, ENSA, ENTPD2, ENTPD3, ENTPD4, ENTPD5, ENTPD6, ENTPD7, ENTPD8, ENTR1, ENTREP1, ENTREP2, ENTREP3, ENY2, EOGT, EOLA1,
EOLA2, EP300, EP400, EP400P1, EPAS1, EPB41, EPB41L1, EPB41L2, EPB41L3, EPB41L4A, EPB41L4B, EPB41L5, EPC1, EPCAM, EPDR1, EPG5, EPGN, EPHA1, EPHA2, EPHA3, EPHA4, EPHA5, EPHA6, EPHA8, EPHB1,
EPHB2, EPHB3, EPHB4, EPHB6, EPHX1, EPHX2, EPM2A, EPM2AIP1, EPN1, EPN2, EPN3, EPOR, EPPK1, EPRS1, EPS15, EPS15L1, EPS8, EPS8L1, EPS8L2, EPSTI1, ERAL1, ERAP2, ERBB2, ERBB3, ERBIN,
ERC1, ERC2, ERCC1, ERCC2, ERCC3, ERCC4, ERCC5, ERCC6, ERCC6L2, ERCC8, EREG, ERF, ERFE, ERG, ERG28, ERGIC1, ERH, ERI1, ERI2, ERICH1, ERLIN1, ERLIN2, ERLN, ERMAP, ERMARD,
ERMN, ERMP1, ERN1, ERN2, ERO1A, ERO1B, ERP29, ERP44, ERRFI1, ERV3-1, ERVK3-1, ERVW-1, ESAM, ESCO1, ESCO2, ESD, ESF1, ESPL1, ESPN, ESPNL, ESR1, ESR2, ESRP1, ESRP2, ESRRA,
ESS2, ESX1, ESYT1, ESYT2, ESYT3, ETF1, ETFA, ETFB, ETFBKMT, ETFDH, ETFRF1, ETHE1, ETNK1, ETNK2, ETNPPL, ETS1, ETS2, ETV1, ETV2, ETV3, ETV4, ETV5, ETV6, ETV7, EVA1B,
EVA1C, EVC, EVI5, EVI5L, EVL, EVPL, EVPLL, EVX1, EVX2, EWSR1, EXD1, EXD2, EXD3, EXO1, EXO5, EXOC2, EXOC3, EXOC3L1, EXOC3L2, EXOC3L4, EXOC4, EXOC5, EXOC6, EXOC6B, EXOC7,
EXOC8, EXOG, EXOSC1, EXOSC10, EXOSC3, EXOSC4, EXOSC5, EXOSC6, EXOSC7, EXOSC8, EXOSC9, EXPH5, EXT1, EXT2, EXTL1, EXTL2, EXTL3, EYA1, EYA2, EYA3, EYA4, EZH1, EZH2, EZR, F11R,
F12, F2, F2R, F2RL1, F3, F5, F7, F8, FA2H, FAABTP, FAAH, FAAH2, FAAP100, FAAP20, FAAP24, FABP3, FABP5, FADD, FADS1, FADS2, FADS3, FAF1, FAF2, FAH, FAHD1,
FAHD2A, FAHD2B, FAIM, FAIM2, FAM107A, FAM107B, FAM110A, FAM110C, FAM110D, FAM111B, FAM114A1, FAM117A, FAM117B, FAM120A, FAM120A2P, FAM120AOS, FAM120B, FAM120C, FAM124A, FAM131A, FAM131B, FAM133A, FAM133B, FAM13A, FAM13B,
FAM13C, FAM149A, FAM149B1, FAM151B, FAM161A, FAM161B, FAM162A, FAM162B, FAM163B, FAM167A, FAM168A, FAM168B, FAM169A, FAM171A1, FAM171A2, FAM171B, FAM174B, FAM174C, FAM177A1, FAM177B, FAM178B, FAM181A, FAM182B, FAM184A, FAM184B,
FAM185A, FAM187A, FAM193A, FAM193B, FAM204A, FAM20A, FAM20B, FAM20C, FAM216A, FAM217B, FAM218A, FAM219B, FAM220A, FAM221A, FAM221B, FAM222A, FAM222B, FAM227A, FAM227B, FAM228B, FAM229A, FAM229B, FAM234A, FAM234B, FAM237A,
FAM237B, FAM241B, FAM24B, FAM3A, FAM3B, FAM3C, FAM3D, FAM43A, FAM43B, FAM47E, FAM50A, FAM50B, FAM53A, FAM53B, FAM53C, FAM76A, FAM76B, FAM78A, FAM78B, FAM81A, FAM86C1P, FAM89A, FAM89B, FAM8A1, FAM9B,
FAN1, FANCA, FANCB, FANCC, FANCD2, FANCE, FANCG, FANK1, FAP, FAR1, FAR2, FARP1, FARP2, FARS2, FARSA, FARSB, FAS, FASN, FASTK, FASTKD1, FASTKD2, FASTKD3, FASTKD5, FAT1, FAT2,
FAU, FAXC, FAXDC2, FBF1, FBH1, FBL, FBLIM1, FBLL1, FBLN1, FBLN2, FBLN5, FBLN7, FBN1, FBN2, FBN3, FBRS, FBRSL1, FBXL12, FBXL13, FBXL14, FBXL15, FBXL16, FBXL17, FBXL18, FBXL19,
FBXL2, FBXL20, FBXL4, FBXL5, FBXL6, FBXL7, FBXL8, FBXL9P, FBXO10, FBXO11, FBXO15, FBXO16, FBXO17, FBXO21, FBXO22, FBXO24, FBXO25, FBXO27, FBXO28, FBXO3, FBXO30, FBXO31, FBXO32, FBXO33, FBXO34,
FBXO36, FBXO38, FBXO4, FBXO41, FBXO42, FBXO43, FBXO44, FBXO45, FBXO46, FBXO48, FBXO5, FBXO6, FBXO7, FBXO8, FBXO9, FBXW11, FBXW2, FBXW4, FBXW5, FBXW7, FBXW8, FBXW9, FCF1, FCGR2A, FCGR3A,
FCGRT, FCHO1, FCHO2, FCHSD1, FCHSD2, FCN2, FCRL4, FCSK, FDFT1, FDPS, FDX1, FDX2, FDXACB1, FDXR, FECH, FEM1A, FEM1B, FEM1C, FEN1, FER, FER1L5, FERMT1, FERMT2, FERMT3, FES,
FEZF1, FFAR2, FFAR4, FGD1, FGD3, FGD4, FGD6, FGF11, FGF12, FGF13, FGF18, FGF19, FGF20, FGF22, FGF23, FGF3, FGF5, FGF8, FGF9, FGFR1, FGFR1OP2, FGFR2, FGFR3, FGFR4, FGFRL1,
FGGY, FGR, FH, FHAD1, FHDC1, FHIP1A, FHIP1B, FHIP2A, FHIT, FHL1, FHL2, FHL3, FHOD1, FHOD3, FIBCD1, FIBP, FICD, FIG4, FIGN, FIGNL1, FILIP1L, FIMP1, FIP1L1, FIRRM, FIS1,
FITM1, FITM2, FIZ1, FJX1, FKBP10, FKBP14, FKBP1A, FKBP1B, FKBP2, FKBP4, FKBP5, FKBP7, FKBP8, FKBP9, FKBPL, FKRP, FLACC1, FLAD1, FLI1, FLII, FLNA, FLNC, FLOT1, FLOT2, FLRT1,
FLRT2, FLRT3, FLT1, FLT3, FLT4, FLVCR1, FLVCR2, FLYWCH1, FLYWCH2, FMC1, FMN1, FMNL1, FMNL2, FMNL3, FMO1, FMO4, FMO5, FMR1, FN1, FN3K, FNBP1, FNBP4, FNDC1, FNDC11, FNDC3A,
FNDC3B, FNDC4, FNDC5, FNDC8, FNIP1, FNIP2, FNTA, FNTB, FOCAD, FOLH1, FOLR1, FOS, FOSB, FOSL1, FOSL2, FOXA1, FOXA2, FOXA3, FOXC1, FOXC2, FOXD1, FOXF1, FOXF2, FOXG1, FOXH1,
FOXI1, FOXI2, FOXJ1, FOXJ3, FOXK1, FOXK2, FOXL1, FOXL3, FOXM1, FOXN2, FOXN3, FOXN4, FOXO1, FOXO3, FOXO4, FOXO6, FOXP1, FOXP2, FOXP4, FOXQ1, FOXRED1, FOXRED2, FOXS1, FPGS, FPR1,
FRA10AC1, FRAS1, FRAT1, FRAT2, FREM1, FREM2, FREY1, FRG1, FRMD1, FRMD3, FRMD4A, FRMD4B, FRMD5, FRMD6, FRMD7, FRMD8, FRMPD1, FRMPD2, FRRS1, FRS2, FRS3, FRY, FRYL, FRZB, FSAF1,
FSCN1, FSCN2, FSD1, FSD1L, FSD2, FSIP1, FST, FSTL1, FSTL3, FSTL5, FTCD, FTCDNL1, FTH1, FTL, FTO, FTSJ1, FUBP1, FUBP3, FUCA1, FUCA2, FUNDC1, FUOM, FURIN, FUS, FUT6,
FUT8, FUZ, FXN, FXR1, FXR2, FXYD1, FXYD2, FXYD3, FXYD5, FXYD6, FXYD7, FYB1, FYB2, FYCO1, FYN, FYRD1, FYTTD1, FZD1, FZD10, FZD2, FZD3, FZD4, FZD5, FZD6, FZD7,
FZD8, FZD9, FZR1, G2E3, G3BP1, G3BP2, G6PC3, G6PD, GAA, GAB1, GAB2, GAB3, GABARAP, GABARAPL1, GABARAPL2, GABBR1, GABBR2, GABPA, GABPB1, GABPB2, GABRA5, GABRA6, GABRB2, GABRB3, GABRD,
GABRE, GABRG1, GABRG3, GABRP, GABRR1, GAD1, GAD2, GADD45B, GADD45G, GADD45GIP1, GADL1, GAK, GAL3ST1, GAL3ST3, GALC, GALE, GALK1, GALK2, GALM, GALNS, GALNT1, GALNT10, GALNT11, GALNT12, GALNT13,
GALNT14, GALNT16, GALNT17, GALNT18, GALNT2, GALNT3, GALNT4, GALNT6, GALNT7, GALNT9, GALNTL5, GALNTL6, GALR1, GALT, GAMT, GAN, GANAB, GANC, GAPDH, GAPDHS, GAPVD1, GAR1, GAREM1, GAREM2, GARIN5B,
GARNL3, GARRE1, GARS1, GART, GAS1, GAS2, GAS2L1, GAS2L3, GAS6, GAS7, GASK1A, GASK1B, GAST, GATA2, GATA3, GATA4, GATA5, GATA6, GATAD1, GATAD2A, GATAD2B, GATB, GATC, GATD1, GATM,
GBA1, GBA2, GBGT1, GBP6, GBX1, GBX2, GC, GCA, GCAT, GCC1, GCC2, GCDH, GCFC2, GCGR, GCH1, GCHFR, GCK, GCLC, GCLM, GCN1, GCNT1, GCNT2, GCNT3, GCSH, GDA,
GDAP1, GDAP1L1, GDAP2, GDE1, GDF10, GDF11, GDF15, GDF5, GDF6, GDF7, GDF9, GDI1, GDI2, GDNF, GDPD1, GDPD3, GDPD5, GDPGP1, GEM, GEMIN2, GEMIN4, GEMIN5, GEMIN6, GEMIN7, GEMIN8,
GEN1, GET4, GFAP, GFER, GFI1, GFI1B, GFM1, GFM2, GFOD1, GFOD2, GFPT1, GFPT2, GFRA1, GFRA2, GFUS, GFY, GGA1, GGA2, GGA3, GGACT, GGCT, GGCX, GGH, GGN, GGNBP2,
GGPS1, GGT1, GGT7, GH1, GH2, GHDC, GHITM, GHR, GHRH, GHRHR, GHRL, GID4, GID8, GIGYF1, GIGYF2, GIN1, GINS1, GINS2, GINS3, GINS4, GIPC1, GIPC2, GIPR, GIT1, GIT2,
GJA5, GJB1, GJB4, GJB6, GJC1, GJC2, GJD2, GJD4, GK, GK3, GK5, GKAP1, GLA, GLB1, GLB1L, GLB1L2, GLCCI1, GLCE, GLDN, GLE1, GLG1, GLI1, GLI2, GLI3, GLI4,
GLIPR1L1, GLIPR1L2, GLIPR2, GLIS1, GLIS2, GLIS3, GLMN, GLMP, GLO1, GLOD4, GLOD5, GLP1R, GLRA1, GLRA2, GLRB, GLRX, GLRX3, GLS, GLT8D1, GLT8D2, GLTP, GLTPD2, GLUD1, GLUD2, GLUL,
GLYATL1, GLYCTK, GLYR1, GM2A, GMCL1, GMDS, GMEB1, GMEB2, GMFB, GMIP, GMNC, GMNN, GMPPA, GMPPB, GMPR, GMPR2, GMPS, GNA12, GNA13, GNAI1, GNAI2, GNAL, GNAO1, GNAQ, GNAS,
GNAZ, GNB1, GNB1L, GNB2, GNB3, GNB4, GNB5, GNG11, GNG12, GNG2, GNG3, GNG4, GNG5, GNG8, GNL1, GNL2, GNL3, GNL3L, GNLY, GNMT, GNPAT, GNPDA1, GNPDA2, GNPNAT1, GNPTAB,
GNPTG, GNRHR, GNS, GOLGA2, GOLGA3, GOLGA4, GOLGA5, GOLGA7, GOLGA7B, GOLGA8A, GOLGA8B, GOLGB1, GOLIM4, GOLM1, GOLM2, GOLPH3, GOLPH3L, GOLT1A, GON4L, GON7, GOPC, GORAB, GORASP1, GORASP2, GOSR1,
GOSR2, GOT1, GOT1L1, GP9, GPA33, GPAM, GPANK1, GPAT3, GPAT4, GPATCH2, GPATCH2L, GPATCH3, GPATCH4, GPATCH8, GPBP1, GPBP1L1, GPC1, GPC2, GPC3, GPC4, GPC5, GPCPD1, GPD1L, GPD2, GPER1,
GPHN, GPI, GPIHBP1, GPLD1, GPM6B, GPN1, GPN2, GPN3, GPNMB, GPR107, GPR108, GPR12, GPR132, GPR137, GPR137B, GPR137C, GPR139, GPR143, GPR146, GPR148, GPR155, GPR156, GPR157, GPR158, GPR160,
GPR161, GPR162, GPR17, GPR173, GPR176, GPR180, GPR19, GPR20, GPR27, GPR3, GPR35, GPR37, GPR37L1, GPR39, GPR4, GPR62, GPR63, GPR68, GPR78, GPR87, GPRASP2, GPRASP3, GPRC5A, GPRC5B, GPRC5C,
GPRIN1, GPRIN2, GPS2, GPSM1, GPSM2, GPSM3, GPT, GPT2, GPX1, GPX3, GPX4, GRAMD1A, GRAMD1B, GRAMD1C, GRAMD2A, GRAMD2B, GRAMD4, GRAP2, GRB10, GRB14, GRB2, GRB7, GREB1, GREB1L, GREM1,
GREP1, GRHL1, GRHL2, GRHL3, GRHPR, GRIA1, GRIA2, GRIA4, GRID1, GRID2, GRID2IP, GRIFIN, GRIK3, GRIK4, GRIN1, GRIN2A, GRIN2B, GRIN2C, GRIN2D, GRIN3B, GRINA, GRIP1, GRIP2, GRK2, GRK3,
GRK4, GRK5, GRK6, GRK7, GRM1, GRM2, GRM4, GRM5, GRM6, GRM7, GRM8, GRN, GRP, GRPEL1, GRPEL2, GRSF1, GRTP1, GRWD1, GSAP, GSDMA, GSDMB, GSDMC, GSDMD, GSDME, GSE1,
GSG1L, GSK3A, GSK3B, GSKIP, GSN, GSPT1, GSR, GSTA3, GSTA4, GSTCD, GSTK1, GSTM1, GSTM2, GSTM4, GSTO1, GSTO2, GSTP1, GSTZ1, GSX1, GSX2, GTF2A1, GTF2A2, GTF2B, GTF2E1, GTF2E2,
GTF2F2, GTF2H1, GTF2H2C, GTF2H3, GTF2H4, GTF2I, GTF2IRD1, GTF2IRD2B, GTF3C1, GTF3C2, GTF3C3, GTF3C4, GTF3C5, GTF3C6, GTPBP1, GTPBP10, GTPBP2, GTPBP3, GTPBP4, GTPBP6, GTPBP8, GTSE1, GUCA2A, GUCA2B, GUCD1,
GUCY1A1, GUCY1A2, GUF1, GUK1, GULP1, GUSB, GVQW3, GXYLT1, GYG1, GYG2, GYS1, GZF1, H1-0, H1-10, H1-3, H2AC11, H2AC12, H2AC18, H2AC21, H2AC4, H2AJ, H2AX, H2AZ1, H2AZ2, H2BC11,
H2BC12, H2BC17, H2BC21, H2BC26, H2BC4, H2BC5, H2BC9, H3-3A, H3C1, H4C1, H6PD, HAAO, HABP4, HACD1, HACD2, HACD3, HACE1, HACL1, HACL2, HADH, HADHA, HADHB, HAGH, HAGHL, HAL,
HAND1, HAND2, HAP1, HAPLN1, HAPLN2, HAPSTR1, HAS1, HAS2, HAS3, HASPIN, HAT1, HAUS1, HAUS2, HAUS4, HAUS6, HAUS7, HAUS8, HAVCR1, HAX1, HBE1, HBEGF, HBM, HBP1, HBQ1, HBS1L,
HBZ, HCAR1, HCFC1, HCFC1R1, HCFC2, HCK, HCN2, HCN3, HCRTR1, HCST, HDAC1, HDAC10, HDAC11, HDAC2, HDAC3, HDAC4, HDAC5, HDAC6, HDAC7, HDAC8, HDAC9, HDC, HDDC3, HDGF, HDGFL2,
HDGFL3, HDHD3, HDHD5, HDIP1, HDLBP, HEATR3, HEATR5A, HEATR6, HEBP1, HEBP2, HECA, HECTD1, HECTD2, HECTD3, HECTD4, HECW1, HECW2, HEG1, HELB, HELLS, HELQ, HELZ, HELZ2, HEMK1, HEMK2,
HENMT1, HEPH, HERC1, HERC3, HERC4, HERC5, HERC6, HERPUD1, HERPUD2, HES1, HES2, HES4, HES5, HES6, HES7, HESX1, HEXA, HEXB, HEXD, HEXIM1, HEXIM2, HEY1, HEY2, HEYL, HFE,
HFM1, HGD, HGF, HGFAC, HGH1, HGS, HGSNAT, HHAT, HHATL, HHEX, HHIP, HHIPL1, HHLA1, HIBADH, HIBCH, HIC1, HID1, HIF1A, HIF1AN, HIF3A, HIGD1A, HIGD2A, HIGD2B, HIKESHI, HILPDA,
HINFP, HINT1, HINT2, HINT3, HIP1, HIP1R, HIPK1, HIPK2, HIPK3, HIRA, HIRIP3, HIVEP1, HIVEP2, HIVEP3, HK1, HK2, HK3, HLA-A, HLA-B, HLA-DMA, HLA-DPA1, HLA-DPB1, HLA-F, HLCS, HLF,
HLTF, HLX, HM13, HMBOX1, HMBS, HMCES, HMCN1, HMCN2, HMG20A, HMG20B, HMGA1, HMGA2, HMGB1, HMGB2, HMGB3, HMGCL, HMGCLL1, HMGCR, HMGCS2, HMGN1, HMGN2, HMGN3, HMGN4, HMGN5, HMGXB3,
HMGXB4, HMOX1, HMOX2, HMSD, HMX1, HMX3, HNF1A, HNF1B, HNF4A, HNF4G, HNRNPA0, HNRNPA1, HNRNPA2B1, HNRNPA3, HNRNPAB, HNRNPC, HNRNPD, HNRNPDL, HNRNPF, HNRNPH1, HNRNPH2, HNRNPH3, HNRNPK, HNRNPL, HNRNPLL,
HNRNPM, HNRNPR, HNRNPU, HNRNPUL1, HNRNPUL2, HNRNPUL2-BSCL2, HOMER1, HOMER2, HOMER3, HOMEZ, HOOK2, HOOK3, HORMAD2, HOXA10, HOXA13, HOXA2, HOXA4, HOXA6, HOXA9, HOXB3, HOXB6, HOXB7, HOXB9, HOXC10, HOXC12,
HOXC13, HOXC4, HOXC6, HOXD1, HOXD10, HOXD11, HOXD12, HOXD13, HOXD8, HOXD9, HP1BP3, HPCA, HPCAL1, HPCAL4, HPD, HPF1, HPGDS, HPN, HPRT1, HPS1, HPS3, HPS4, HPS5, HPS6, HPSE,
HPSE2, HR, HRAS, HRG, HRH1, HRH2, HRH3, HRK, HROB, HS1BP3, HS3ST1, HS3ST2, HS3ST3A1, HS3ST4, HS3ST5, HS6ST1, HS6ST2, HS6ST3, HSBP1, HSBP1L1, HSCB, HSD11B1L, HSD11B2, HSD17B1, HSD17B10,
HSD17B11, HSD17B12, HSD17B14, HSD17B2, HSD17B4, HSD17B6, HSD17B7, HSD17B8, HSD3B7, HSDL1, HSDL2, HSF1, HSF2, HSF2BP, HSF4, HSH2D, HSP90AA1, HSP90AB1, HSP90B1, HSPA12A, HSPA13, HSPA14, HSPA1A, HSPA1B, HSPA1L,
HSPA4, HSPA4L, HSPA5, HSPA6, HSPA8, HSPA9, HSPB1, HSPB2, HSPB2-C11orf52, HSPB6, HSPB7, HSPB8, HSPB9, HSPBAP1, HSPD1, HSPE1, HSPE1-MOB4, HSPG2, HSPH1, HTATSF1, HTD2, HTR1A, HTR1B, HTR1D, HTR1E,
HTR2C, HTR3A, HTR3B, HTR4, HTR5A, HTR6, HTR7, HTRA1, HTRA2, HTRA3, HTRA4, HTT, HUS1, HUWE1, HVCN1, HYAL2, HYAL3, HYCC1, HYCC2, HYI, HYKK, HYLS1, HYOU1, HYPK, IAH1,
IARS1, IBA57, IBTK, ICA1, ICA1L, ICAM1, ICAM2, ICAM3, ICAM5, ICE1, ICE2, ICMT, ID1, ID2, ID3, ID4, IDE, IDH1, IDH2, IDH3A, IDH3B, IDH3G, IDI1, IDS, IDUA,
IER2, IER3IP1, IER5, IER5L, IFFO1, IFFO2, IFI16, IFI27L1, IFI27L2, IFI30, IFI35, IFI44L, IFI6, IFIH1, IFITM1, IFITM10, IFITM2, IFITM3, IFITM5, IFNAR1, IFNAR2, IFNG, IFNGR1, IFNGR2, IFNK,
IFNL1, IFNLR1, IFRD1, IFRD2, IFT122, IFT140, IFT172, IFT20, IFT22, IFT25, IFT27, IFT38, IFT43, IFT46, IFT52, IFT54, IFT56, IFT57, IFT70A, IFT70B, IFT74, IFT80, IFT81, IFT88, IFTAP,
IGDCC3, IGDCC4, IGF1, IGF1R, IGF2, IGF2BP1, IGF2BP2, IGF2BP3, IGF2R, IGFBP2, IGFBP3, IGFBP4, IGFBP5, IGFBP6, IGFBP7, IGFL4, IGFLR1, IGFN1, IGHE, IGHMBP2, IGKC, IGKV1OR2-108, IGLJ4, IGLL1, IGLON5,
IGLV1-51, IGLV3-19, IGLV3-22, IGLV4-69, IGSF11, IGSF22, IGSF3, IGSF8, IGSF9, IGSF9B, IHH, IHO1, IKBIP, IKBKB, IKBKE, IKBKG, IKZF1, IKZF2, IKZF4, IKZF5, IL10RA, IL11, IL11RA, IL12A, IL12B,
IL12RB1, IL13, IL13RA1, IL13RA2, IL15, IL15RA, IL16, IL17B, IL17C, IL17D, IL17RA, IL17RB, IL17RC, IL17RD, IL17RE, IL17REL, IL18BP, IL18R1, IL1B, IL1R1, IL1R2, IL1RAP, IL1RN, IL20, IL20RA,
IL23A, IL24, IL27, IL27RA, IL2RB, IL3, IL32, IL34, IL36RN, IL3RA, IL4, IL40, IL4I1, IL4R, IL5, IL5RA, IL6, IL6R, IL6ST, IL7R, ILDR1, ILDR2, ILF2, ILF3, ILK,
ILKAP, ILRUN, IMMP1L, IMMP2L, IMMT, IMP3, IMP4, IMPA1, IMPA2, IMPACT, IMPDH1, IMPDH2, IMPG1, INA, INAFM1, INAFM2, INAVA, INCA1, INCENP, INF2, ING1, ING2, ING4, ING5, INHA,
INHBA, INHBE, INIP, INKA1, INKA2, INMT, INMT-MINDY4, INO80, INO80B, INO80B-WBP1, INO80C, INO80E, INPP1, INPP4A, INPP4B, INPP5A, INPP5D, INPP5F, INPP5J, INPP5K, INPPL1, INS, INSC, INSIG1, INSIG2,
INSL4, INSL6, INSM1, INSM2, INSR, INSRR, INSYN1, INSYN2A, INSYN2B, INTS1, INTS11, INTS12, INTS13, INTS14, INTS15, INTS2, INTS3, INTS4, INTS5, INTS6, INTS6L, INTS7, INTS9, INVS, IP6K1,
IP6K3, IPMK, IPO11, IPO13, IPO4, IPO5, IPO7, IPO8, IPO9, IPPK, IQANK1, IQCB1, IQCC, IQCE, IQCH, IQCK, IQCN, IQGAP1, IQGAP2, IQGAP3, IQSEC1, IQSEC2, IQUB, IRAG1, IRAK1BP1,
IRAK2, IRAK3, IRAK4, IREB2, IRF1, IRF2, IRF2BP1, IRF2BP2, IRF2BPL, IRF3, IRF4, IRF6, IRF7, IRF8, IRF9, IRGM, IRGQ, IRS1, IRS4, IRX1, IRX2, IRX2-DT, IRX3, IRX4, IRX5,
IRX6, ISCA1, ISCA2, ISCU, ISG15, ISG20, ISG20L2, ISL1, ISL2, ISLR2, ISM1, ISM2, ISOC1, ISOC2, IST1, ISY1, ISYNA1, ITCH, ITFG1, ITFG2, ITGA1, ITGA10, ITGA11, ITGA2, ITGA2B,
ITGA3, ITGA5, ITGA6, ITGA7, ITGA8, ITGAE, ITGAL, ITGAV, ITGAX, ITGB1, ITGB1BP1, ITGB1BP2, ITGB2, ITGB3, ITGB3BP, ITGB4, ITGB5, ITGB6, ITGB8, ITIH3, ITIH4, ITIH5, ITIH6, ITK, ITM2C,
ITPK1, ITPKA, ITPKB, ITPKC, ITPR1, ITPR2, ITPR3, ITPRID1, ITPRID2, ITPRIP, ITPRIPL2, ITSN1, ITSN2, IVD, IVL, IVNS1ABP, IWS1, IZUMO1, IZUMO4, JADE1, JAG1, JAG2, JAK1, JAK2, JAK3,
JAKMIP1, JAKMIP2, JAML, JARID2, JAZF1, JCAD, JDP2, JHY, JKAMP, JMJD1C, JMJD4, JMJD6, JMJD7, JMJD8, JMY, JOSD1, JOSD2, JPH1, JPH2, JPH4, JPT1, JPT2, JRK, JRKL, JSRP1,
JTB, JUN, JUNB, JUND, JUP, KANK1, KANK2, KANK4, KANSL1, KANSL1L, KANSL2, KANSL3, KANTR, KARS1, KAT14, KAT2A, KAT2B, KAT5, KAT6A, KAT6B, KAT7, KAT8, KATNA1, KATNAL1, KATNAL2,
KATNB1, KATNBL1, KATNIP, KAZALD1, KAZN, KBTBD11, KBTBD2, KBTBD4, KBTBD6, KBTBD7, KBTBD8, KCMF1, KCNA1, KCNA2, KCNA4, KCNA5, KCNAB1, KCNAB2, KCNAB3, KCNB1, KCNB2, KCNC1, KCNC2, KCNC3, KCNC4,
KCND1, KCND2, KCND3, KCNE3, KCNE5, KCNG1, KCNG3, KCNH1, KCNH2, KCNH3, KCNH6, KCNH8, KCNIP1, KCNIP2, KCNIP3, KCNIP4, KCNJ10, KCNJ12, KCNJ13, KCNJ2, KCNJ3, KCNJ4, KCNJ5, KCNJ5-AS1, KCNJ6,
KCNK1, KCNK10, KCNK12, KCNK13, KCNK2, KCNK3, KCNK4, KCNK5, KCNK6, KCNK9, KCNMB4, KCNN1, KCNN2, KCNN4, KCNQ1, KCNQ2, KCNQ3, KCNQ4, KCNQ5, KCNS1, KCNS2, KCNS3, KCNT1, KCNT2, KCNV1,
KCP, KCTD1, KCTD10, KCTD11, KCTD12, KCTD13, KCTD14, KCTD15, KCTD16, KCTD17, KCTD18, KCTD19, KCTD2, KCTD21, KCTD3, KCTD5, KCTD6, KCTD7, KCTD8, KCTD9, KDELR1, KDELR2, KDELR3, KDF1, KDM1A,
KDM1B, KDM2A, KDM2B, KDM3A, KDM3B, KDM4A, KDM4B, KDM4C, KDM4D, KDM5A, KDM5B, KDM5C, KDM6A, KDM6B, KDM7A, KDM8, KDR, KDSR, KEAP1, KEL, KGD4, KHDC1, KHDC4, KHDRBS1, KHDRBS2,
KHK, KHNYN, KIAA0040, KIAA0232, KIAA0319, KIAA0319L, KIAA0513, KIAA0586, KIAA0753, KIAA0825, KIAA0930, KIAA1143, KIAA1191, KIAA1217, KIAA1328, KIAA1549, KIAA1586, KIAA1614, KIAA1671, KIAA1755, KIAA1958, KICS2, KIDINS220, KIF11, KIF12,
KIF13A, KIF13B, KIF14, KIF15, KIF16B, KIF17, KIF18A, KIF18B, KIF19, KIF1A, KIF1B, KIF1C, KIF20A, KIF20B, KIF21A, KIF21B, KIF22, KIF23, KIF26A, KIF26B, KIF2A, KIF2C, KIF3A, KIF3B, KIF3C,
KIF4A, KIF6, KIF9, KIFAP3, KIFBP, KIFC1, KIFC2, KIFC3, KIN, KIRREL1, KIRREL3, KISS1, KISS1R, KIT, KITLG, KIZ, KLC1, KLC2, KLC3, KLC4, KLF10, KLF11, KLF12, KLF13, KLF14,
KLF15, KLF16, KLF2, KLF3, KLF4, KLF5, KLF6, KLF7, KLHDC1, KLHDC10, KLHDC2, KLHDC3, KLHDC4, KLHDC7B, KLHDC8B, KLHDC9, KLHL10, KLHL11, KLHL12, KLHL13, KLHL14, KLHL17, KLHL18, KLHL2, KLHL20,
KLHL21, KLHL22, KLHL23, KLHL24, KLHL25, KLHL26, KLHL27, KLHL28, KLHL29, KLHL3, KLHL30, KLHL32, KLHL35, KLHL36, KLHL38, KLHL4, KLHL40, KLHL42, KLHL5, KLHL7, KLHL8, KLK1, KLK11, KLK13, KLK4,
KLK5, KLK6, KLK8, KLLN, KLRC1, KLRG1, KLRG2, KLRK1, KMO, KMT2A, KMT2B, KMT2C, KMT2D, KMT2E, KMT5A, KMT5B, KMT5C, KNDC1, KNL1, KNSTRN, KNTC1, KPNA1, KPNA2, KPNA3, KPNA4,
KPNA5, KPNB1, KPTN, KRABD2, KRABD3, KRAS, KREMEN1, KREMEN2, KRI1, KRIT1, KRR1, KRT13, KRT14, KRT15, KRT16, KRT17, KRT18, KRT19, KRT20, KRT23, KRT27, KRT40, KRT5, KRT7, KRT79,
KRT8, KRT80, KRT86, KRT9, KRTAP10-9, KRTAP3-1, KRTCAP2, KRTCAP3, KRTDAP, KSR1, KSR2, KTN1, KXD1, KY, KYAT1, KYAT3, L1CAM, L1TD1, L2HGDH, L3HYPDH, L3MBTL1, L3MBTL2, L3MBTL4, LACC1, LACTB,
LACTB2, LAD1, LAG3, LAGE3, LAIR1, LAMA1, LAMA2, LAMA3, LAMA5, LAMB1, LAMB2, LAMB3, LAMC1, LAMC2, LAMC3, LAMP1, LAMTOR1, LAMTOR2, LAMTOR4, LAMTOR5, LANCL1, LANCL2, LAP3, LAPTM4A, LAPTM4B,
LAPTM5, LARGE1, LARGE2, LARP1, LARP1B, LARP4, LARP6, LARP7, LARS1, LARS2, LASP1, LAT2, LATS1, LATS2, LAYN, LBH, LBHD1, LBR, LBX1, LBX2, LCA5, LCA5L, LCAT, LCK, LCMT2,
LCN10, LCN2, LCN6, LCN8, LCN9, LCNL1, LCOR, LCORL, LCP1, LCTL, LDAF1, LDAH, LDB1, LDB2, LDB3, LDHA, LDHB, LDHC, LDHD, LDLR, LDLRAD4, LDLRAP1, LEF1, LEFTY1, LEKR1,
LEMD1, LEMD2, LEMD3, LENG1, LENG8, LEO1, LEPR, LEPROT, LEPROTL1, LETM1, LETM2, LETMD1, LFNG, LGALS1, LGALS3, LGALS3BP, LGALS4, LGALS8, LGALSL, LGI1, LGI2, LGI3, LGI4, LGMN, LGR4,
LGR5, LGR6, LHB, LHCGR, LHFPL2, LHFPL3, LHFPL4, LHFPL5, LHFPL6, LHPP, LHX1, LHX2, LHX3, LHX4, LHX5, LHX6, LIAS, LIAT1, LIFR, LIG1, LIG3, LIG4, LILRA4, LILRB3, LIMA1,
LIMCH1, LIMD1, LIMD2, LIME1, LIMK1, LIMK2, LIMS1, LIMS2, LIN28A, LIN28B, LIN37, LIN52, LIN54, LIN7B, LIN9, LINC02898, LINC03040, LINC03041, LINGO1, LINS1, LIPA, LIPE, LIPG, LIPT1, LIPT2,
LITAF, LITAFD, LIX1, LIX1L, LLGL1, LLGL2, LLPH, LMAN1, LMAN1L, LMAN2, LMAN2L, LMBR1, LMBR1L, LMBRD1, LMBRD2, LMCD1, LMF1, LMF2, LMLN, LMNA, LMNB1, LMNTD1, LMNTD2, LMO1, LMO2,
LMO3, LMO4, LMO7, LMOD1, LMTK1, LMTK3, LMX1A, LMX1B, LNP1, LNPEP, LNPK, LNX1, LNX2, LOC101059915, LOC102723971, LOC102724159, LOC102724560, LOC112694756, LOC400499, LOC441493, LOC645967, LOC730098, LONP1, LONP2, LONRF1,
LONRF3, LOXHD1, LOXL1, LOXL2, LOXL3, LOXL4, LPAR1, LPAR2, LPAR6, LPCAT1, LPCAT2, LPCAT3, LPCAT4, LPGAT1, LPIN1, LPIN2, LPIN3, LPL, LPP, LPXN, LRAT, LRATD1, LRATD2, LRBA, LRCH1,
LRCH3, LRCH4, LRCOL1, LRFN2, LRFN3, LRFN4, LRFN5, LRGUK, LRIF1, LRIG1, LRIG2, LRIG3, LRMDA, LRP1, LRP10, LRP11, LRP12, LRP2BP, LRP3, LRP4, LRP5, LRP5L, LRP6, LRP8, LRPAP1,
LRPPRC, LRR1, LRRC1, LRRC10B, LRRC14, LRRC14B, LRRC15, LRRC2, LRRC20, LRRC23, LRRC24, LRRC26, LRRC27, LRRC28, LRRC32, LRRC34, LRRC36, LRRC37A3, LRRC37B, LRRC38, LRRC4, LRRC40, LRRC41, LRRC42, LRRC43,
LRRC45, LRRC46, LRRC47, LRRC49, LRRC4B, LRRC56, LRRC57, LRRC58, LRRC59, LRRC61, LRRC7, LRRC71, LRRC74B, LRRC75A, LRRC75B, LRRC8A, LRRC8B, LRRC8C, LRRC8D, LRRC8E, LRRC9, LRRCC1, LRRD1, LRRFIP1, LRRFIP2,
LRRK1, LRRK2, LRRN1, LRRN4, LRRN4CL, LRRTM3, LRSAM1, LRTM2, LRTOMT, LRWD1, LSG1, LSM1, LSM10, LSM11, LSM14A, LSM14B, LSM2, LSM4, LSM5, LSM7, LSM8, LSP1, LSR, LSS, LST1,
LTA4H, LTB4R2, LTBP1, LTBP2, LTBP3, LTBP4, LTBR, LTC4S, LTK, LTN1, LTO1, LTV1, LUC7L, LUC7L2, LUC7L3, LUM, LURAP1, LUZP1, LUZP2, LVRN, LXN, LY6D, LY6E, LY6G5C, LY6G6E,
LY6H, LY6K, LY6L, LYAR, LYL1, LYN, LYPD1, LYPD2, LYPD3, LYPD5, LYPD6, LYPD6B, LYPLA1, LYPLA2, LYPLAL1, LYRM1, LYRM2, LYRM4, LYRM7, LYRM9, LYSET, LYSMD1, LYSMD2, LYSMD3, LYSMD4,
LYST, LZIC, LZTR1, LZTS1, LZTS2, LZTS3, M1AP, M6PR, MAB21L2, MAB21L3, MACF1, MACIR, MACO1, MACROD1, MACROD2, MACROH2A1, MAD1L1, MAD2L1, MAD2L1BP, MAD2L2, MADCAM1, MADD, MAEA, MAEL, MAF,
MAF1, MAFA, MAFB, MAFF, MAFG, MAFK, MAG, MAGEB16, MAGEB3, MAGEC3, MAGED1, MAGED2, MAGEF1, MAGI1, MAGI2, MAGI3, MAGIX, MAGOH, MAGOHB, MAIP1, MAK16, MAL2, MALL, MALT1, MAMDC4,
MAML1, MAML3, MAMLD1, MAMSTR, MAN1A1, MAN1A2, MAN1B1, MAN1C1, MAN2A1, MAN2A2, MAN2B1, MAN2B2, MAN2C1, MANBA, MANBAL, MANEAL, MANF, MANSC1, MANSC4, MAOA, MAOB, MAP1A, MAP1B, MAP1LC3A, MAP1LC3B,
MAP1LC3B2, MAP1LC3C, MAP1S, MAP2, MAP2K1, MAP2K2, MAP2K3, MAP2K4, MAP2K5, MAP2K6, MAP2K7, MAP3K1, MAP3K10, MAP3K11, MAP3K12, MAP3K13, MAP3K14, MAP3K15, MAP3K2, MAP3K20, MAP3K21, MAP3K3, MAP3K5, MAP3K6, MAP3K7,
MAP3K7CL, MAP3K8, MAP3K9, MAP4, MAP4K1, MAP4K2, MAP4K3, MAP4K4, MAP4K5, MAP6D1, MAP7, MAP7D1, MAP7D2, MAP7D3, MAP9, MAPDA, MAPK1, MAPK10, MAPK11, MAPK12, MAPK13, MAPK14, MAPK15, MAPK1IP1L, MAPK3,
MAPK4, MAPK6, MAPK7, MAPK8, MAPK8IP1, MAPK8IP2, MAPK8IP3, MAPK9, MAPKAP1, MAPKAPK2, MAPKAPK3, MAPKAPK5, MAPKBP1, MAPRE1, MAPRE2, MAPRE3, MAPT, MARCHF1, MARCHF10, MARCHF11, MARCHF2, MARCHF3, MARCHF4, MARCHF5, MARCHF6,
MARCHF7, MARCHF8, MARCHF9, MARF1, MARK1, MARK2, MARK3, MARK4, MARS1, MARVELD1, MARVELD2, MARVELD3, MASP1, MASP2, MAST1, MAST2, MAST3, MAST4, MASTL, MAT1A, MAT2A, MAT2B, MATCAP1, MATCAP2, MATK,
MATN1, MATN2, MATN3, MATN4, MATR3, MAU2, MAVS, MAX, MAZ, MB, MB21D2, MBD1, MBD2, MBD3, MBD3L1, MBD4, MBD5, MBD6, MBIP, MBLAC1, MBLAC2, MBNL1, MBNL3, MBOAT1, MBOAT2,
MBOAT7, MBP, MBTD1, MBTPS1, MC1R, MC2R, MC3R, MC5R, MCAM, MCAT, MCC, MCCC1, MCCC2, MCEE, MCF2, MCF2L, MCF2L2, MCFD2, MCL1, MCM10, MCM2, MCM3, MCM3AP, MCM4, MCM5,
MCM6, MCM7, MCM8, MCM9, MCMBP, MCMDC2, MCOLN1, MCOLN2, MCOLN3, MCPH1, MCRIP1, MCRIP2, MCRS1, MCTP1, MCTP2, MCU, MCUB, MCUR1, MDC1, MDFI, MDFIC2, MDGA1, MDH1, MDH1B, MDH2,
MDK, MDM2, MDM4, MDN1, MDP1, MDS2, ME2, MEA1, MEAF6, MEAK7, MECOM, MECP2, MECR, MED10, MED11, MED12, MED12L, MED13, MED13L, MED14, MED15, MED16, MED17, MED18, MED19,
MED20, MED22, MED23, MED24, MED25, MED26, MED27, MED28, MED29, MED30, MED31, MED4, MED7, MED8, MED9, MEF2A, MEF2B, MEF2C, MEF2D, MEGF10, MEGF11, MEGF6, MEGF8, MEGF9, MEI1,
MEIG1, MEIKIN, MEIOB, MEIOC, MEIOSIN, MEIS1, MEIS2, MEIS3, MELK, MELTF, MEMO1, MEN1, MEOX1, MEPCE, MERTK, MESP1, MESP2, MEST, MET, METAP1, METAP1D, METAP2, METRN, METRNL, METTL1,
METTL13, METTL15, METTL16, METTL17, METTL18, METTL21A, METTL22, METTL23, METTL24, METTL25, METTL25B, METTL26, METTL27, METTL2A, METTL2B, METTL3, METTL4, METTL5, METTL6, METTL8, METTL9, MEX3A, MEX3B, MEX3C, MEX3D,
MFAP2, MFAP3L, MFAP4, MFF, MFGE8, MFHAS1, MFN1, MFN2, MFNG, MFSD1, MFSD11, MFSD12, MFSD2B, MFSD6, MFSD6L, MFSD8, MGA, MGAT1, MGAT2, MGAT3, MGAT4A, MGAT4B, MGAT5, MGAT5B, MGLL,
MGME1, MGMT, MGP, MGRN1, MGST1, MGST2, MGST3, MIA, MIA2, MIA3, MIB1, MIB2, MICA, MICAL1, MICAL2, MICAL3, MICALL1, MICALL2, MICB, MICOS10, MICOS10-NBL1, MICOS13, MICU1, MICU2, MICU3,
MID1, MID1IP1, MIDEAS, MIDN, MIEF1, MIEF2, MIER1, MIER2, MIER3, MIF, MIF4GD, MIGA1, MIGA2, MIMS1, MINAR1, MINDY1, MINDY2, MINDY4, MINK1, MINPP1, MIOS, MIOX, MIP, MIPEP, MIPOL1,
MIR9-1HG, MIS12, MIS18A, MIS18BP1, MISFA, MISO1, MISP, MISP3, MITD1, MITF, MIX23, MIXL1, MKI67, MKKS, MKLN1, MKNK1, MKNK2, MKRN1, MKRN2, MKS1, MKX, MLC1, MLEC, MLF1, MLF2,
MLH1, MLH3, MLLT1, MLLT10, MLLT3, MLLT6, MLPH, MLST8, MLX, MLXIP, MLXIPL, MLYCD, MMAB, MMD, MMD2, MME, MMP1, MMP11, MMP15, MMP16, MMP17, MMP19, MMP2, MMP23B, MMP24,
MMP24OS, MMP25, MMP7, MMP9, MMRN1, MMRN2, MMS19, MMS22L, MMUT, MN1, MNAT1, MND1, MNMIP1, MNT, MNX1, MOB1A, MOB1B, MOB2, MOB3A, MOB3C, MOB4, MOCOS, MOCS1, MOCS2, MOCS3,
MOG, MOGAT1, MOGAT3, MOGS, MOK, MON1A, MON1B, MON2, MORC2, MORC3, MORF4L1, MORF4L2, MORN1, MORN2, MORN3, MORN5, MOSPD2, MOSPD3, MOV10, MOV10L1, MOXD1, MPC1, MPC2, MPDU1, MPDZ
